Organism: Canis lupus familiaris
Source: Gene Ontology annotations
Aspect: cellular component
Evidence codes: IBA biological aspect of ancestor; IEA electronic annotation

Genes annotated directly (3):
- BCKDHA (branched chain keto acid dehydrogenase E1 subunit alpha): part of, IBA; IEA
- DBT (dihydrolipoamide branched chain transacylase E2): part of, IBA; IEA
- DLD (dihydrolipoamide dehydrogenase): part of, IEA

GO term: branched-chain alpha-ketoacid dehydrogenase complex
A multi-enzyme complex that catalyzes the oxidative decarboxylation of branched-chain alpha-ketoacids derived from L-leucine, L-isoleucine, and L-valine to branched-chain acyl-CoAs. The complex comprises multiple copies of three enzymes referred to as E1, E2 and E3: branched-chain alpha-ketoacid dehydrogenase (E1, a heterotetramer of two alpha and two beta subunits), dihydrolipoyl transacylase (E2), and dihydrolipoamide dehydrogenase (E3). Additional proteins may also be present.
Identifier: GO:0160157
Synonyms: BCKD complex; BKDH complex
Parent terms: is a alpha-ketoacid dehydrogenase complex; is a transferase complex
